Set: T Cell Lymph Human
Species: Homo sapiens
Database: Enrichr library CellMarker 2024
Set type: marker genes of a cell type
Resource: http://bio-bigdata.hrbmu.edu.cn/CellMarker/

Genes (29):
IFNG, TIGIT, CD8A, CD4, GATA3, TAL2, GZMB, CTLA4, ITGAE, PRF1, USP7, ENTPD1, CD28, MYC, PDCD1, LAG3, TAL1, LMO2, LMO1, CD2, GZMK, TBX21, CXCR5, ICOS, GZMA,
CD3E, FOXP3, CXCL13, CD5
